microRNA set: Progesterone-mediated oocyte maturation
Species: Gallus gallus
Database: miEAA, KEGG mature

microRNAs (1):
gga-miR-130a-3p
